Phenotype: decreased birth weight
Species: Mus musculus
Database: Mouse Genome Informatics, Mammalian Phenotype annotations of single-gene genotypes
Description: reduction in average weight at birth compared to controls
Identifier: MP:0009674
Synonyms: reduced birth weight
Parent terms: is a abnormal birth weight; is a decreased birth body size

Genes whose perturbation gives this phenotype (133):
- Abca12 (ATP-binding cassette, sub-family A member 12): Abca12<tm1Shzu>/Abca12<tm1Shzu> PMID:18632686
- Abhd5 (abhydrolase domain containing 5): Abhd5<tm1.1Rze>/Abhd5<tm1.1Rze> PMID:20023287
- Adra2b (adrenergic receptor, alpha 2b): Adra2b<tm1Gsb>/Adra2b<tm1Gsb> PMID:20729197
- Adrm1 (adhesion regulating molecule 1 26S proteasome ubiquitin receptor): Adrm1<Gt(OST128063)Lex>/Adrm1<Gt(OST128063)Lex> PMID:21048919
- ag (agitans): ag/ag
- Aifm1 (apoptosis-inducing factor, mitochondrion-associated 1): Aifm1<Hq>/Aifm1<Hq> PMID:18791645; Aifm1<Hq>/Y PMID:18791645
- Alkbh1 (alkB homolog 1, histone H2A dioxygenase): Alkbh1<tm1.1Lpkn>/Alkbh1<tm1.1Lpkn> PMID:18163532
- Ank1 (ankyrin 1, erythroid): Ank1<M1Wlst>/Ank1<M1Wlst> PMID:21193012
- Apex2 (apurinic/apyrimidinic endonuclease 2): Apex2<tm1Yun>/Y PMID:15319281
- Atg3 (autophagy related 3): Atg3<tm1Kmts>/Atg3<tm1Kmts> PMID:18768753
- Azin1 (antizyme inhibitor 1): Azin1<Gt(Ayu17-689)Imeg>/Azin1<Gt(Ayu17-689)Imeg> PMID:19077035
- Bcl11b (B cell leukemia/lymphoma 11B): Bcl11b<m1Jpk>/Bcl11b<tm1Jpk> PMID:23727454
- Bmp7 (bone morphogenetic protein 7): Bmp7<Tg(BCL2)114Cro>/Bmp7<Tg(BCL2)114Cro> PMID:9013703
- Brca2 (breast cancer 2, early onset): Brca2<tm1Cbl>/Brca2<tm1Cbl> PMID:9398843; Brca2<tm2.1Sks>/Brca2<tm1Brd> PMID:35365640
- Bub1 (BUB1, mitotic checkpoint serine/threonine kinase): Bub1<tm1.1Tvd>/Bub1<tm1.1Tvd> PMID:19117986
- can (cartilage anomaly): can/can PMID:4277703
- Cdo1 (cysteine dioxygenase 1, cytosolic): Cdo1<tm1.1Mhst>/Cdo1<tm1.1Mhst> PMID:21693692
- Cebpa (CCAAT/enhancer binding protein alpha): Cebpa<tm1Kgx>/Cebpa<tm1Kgx> PMID:8798745
- Chmp1a (charged multivesicular body protein 1A): Chmp1a<Gt(XC472)Byg>/Chmp1a<Gt(XC472)Byg> PMID:30044992
- Chst14 (carbohydrate sulfotransferase 14): Chst14<tm1.1Msch>/Chst14<tm1.1Msch> PMID:23360803
- Cited1 (Cbp/p300-interacting transactivator with Glu/Asp-rich carboxy-terminal domain 1): Cited1<tm1Dunw>/Y PMID:14673158; Cited1<tm1Dunw>/Cited1<tm1Dunw> PMID:14673158; Cited1<tm1Dunw>/Cited1<+> PMID:14673158
- Clp1 (CLP1, cleavage and polyadenylation factor I subunit): Clp1<tm1.1Pngr>/Clp1<tm1.1Pngr> PMID:23474986
- Cybb (cytochrome b-245, beta polypeptide): Cybb<tm1Din>/? PMID:32655758
- Cyp7a1 (cytochrome P450, family 7, subfamily a, polypeptide 1): Cyp7a1<tm1Rus>/Cyp7a1<tm1Rus> PMID:8663429
- Dgat2 (diacylglycerol O-acyltransferase 2): Dgat2<tm1Far>/Dgat2<tm1Far> PMID:14668353
- Dgkd (diacylglycerol kinase, delta): Dgkd<tm1Mtop>/Dgkd<tm1Mtop> PMID:17021016
- Dhcr7 (7-dehydrocholesterol reductase): Dhcr7<tm1Fdp>/Dhcr7<tm1Fdp> PMID:11230174; Dhcr7<tm1Gst>/Dhcr7<tm1Gst> PMID:11560960
- Dkf: Dkf/Dkf<+>
- Dnajb9 (DnaJ heat shock protein family (Hsp40) member B9): Dnajb9<Gt(KST256)Byg>/Dnajb9<Gt(KST256)Byg> PMID:24336520
- Dnajc6 (DnaJ heat shock protein family (Hsp40) member C6): Dnajc6<tm1Legr>/Dnajc6<tm1Legr> PMID:20160091; Dnajc6<tm1Legr>/Dnajc6<+> PMID:20160091
- Dnm2 (dynamin 2): Dnm2<tm1.1Ics>/Dnm2<tm1.1Ics> PMID:20858595
- Dnmt3b (DNA methyltransferase 3B): Dnmt3b<tm6Enl>/Dnmt3b<tm7Enl> PMID:16501171; Dnmt3b<tm6Enl>/Dnmt3b<tm6Enl> PMID:16501171; Dnmt3b<tm1Enl>/Dnmt3b<tm6Enl> PMID:16501171; 1 more
- Dusp16 (dual specificity phosphatase 16): Dusp16<Gt(AE0704)Wtsi>/Dusp16<Gt(AE0704)Wtsi> PMID:24311790
- Eif4e2 (eukaryotic translation initiation factor 4E member 2): Eif4e2<tm1.1Nso>/Eif4e2<tm1.1Nso> PMID:22751931
- Elovl1 (ELOVL fatty acid elongase 1): Elovl1<tm1.1Akih>/Elovl1<tm1.1Akih> PMID:23689133
- Elp1 (elongator complex protein 1): Elp1<tm1.1Id>/Elp1<tm1.2Id> PMID:22922231
- Erbb3 (erb-b2 receptor tyrosine kinase 3): Erbb3<tm1.1(ERBB3)Mul>/Erbb3<tm1.1(ERBB3)Mul> PMID:22665265
- Errfi1 (ERBB receptor feedback inhibitor 1): Errfi1<tm1.1Jwj>/Errfi1<tm1.1Jwj> PMID:19710174
- Esr1 (estrogen receptor 1 (alpha)): Esr1<tm1Ksk>/Esr1<tm1Ksk> PMID:11070086
- Esrrg (estrogen-related receptor gamma): Esrrg<tm1Rev>/Esrrg<tm1Rev> PMID:17618853
- Fbxo38 (F-box protein 38): Fbxo38<em1Crmk>/Fbxo38<em1Crmk> PMID:35769260
- Foxi3 (forkhead box I3): Foxi3<em1Ybz>/Foxi3<em1Ybz> PMID:37041148
- Frem2 (Fras1 related extracellular matrix protein 2): Frem2<my-F11>/Frem2<my-F11> PMID:16087869
- Gba1 (glucosylceramidase beta 1): Gba1<tm1Nsb>/Gba1<tm1Nsb> PMID:1594045
- Gdf5 (growth differentiation factor 5): Gdf5<brp>/Gdf5<brp> PMID:908358
- Gga1 (golgi associated, gamma adaptin ear containing, ARF binding protein 1): Gga1<Gt(AN0619)Wtsi>/Gga1<Gt(AN0619)Wtsi> PMID:22291915
- Gga2 (golgi associated, gamma adaptin ear containing, ARF binding protein 2): Gga2<Gt(IST10483E10)Tigm>/Gga2<Gt(IST10483E10)Tigm> PMID:22291915
- Gga3 (golgi associated, gamma adaptin ear containing, ARF binding protein 3): Gga3<Gt(RRC067)Byg>/Gga3<Gt(RRC067)Byg> PMID:22291915
- Ghr (growth hormone receptor): Ghr<tm1Jjk>/Ghr<tm1Jjk> PMID:10342852
- Glis3 (GLIS family zinc finger 3): Glis3<tm1Amj>/Glis3<tm1Amj> PMID:19273592
- Gnas (GNAS complex locus): Gnas<tm1Lsw>/Gnas<+> PMID:9671744; Gnas<tm2Jop>/Gnas<+> PMID:22215617; Gnas<tm3Jop>/Gnas<+> PMID:22215617
- Gnasas1 (GNAS antisense RNA 1): Gnasas1<tm1.1Hju>/Gnasas1<+> PMID:20427744
- Grid2 (glutamate receptor, ionotropic, delta 2): Grid2<Lc>/Grid2<Lc> PMID:9065501
- Hells (helicase, lymphoid specific): Hells<tm1Rarc>/Hells<tm1Rarc> PMID:15105378
- Hipk2 (homeodomain interacting protein kinase 2): Hipk2<tm1Afus>/Hipk2<tm1Afus> PMID:19364276
- Hmga2 (high mobility group AT-hook 2): Hmga2<tm1Cha>/Hmga2<tm1Cha> PMID:7651535
- Hnrnpd (heterogeneous nuclear ribonucleoprotein D): Hnrnpd<tm1Rjsc>/Hnrnpd<tm1Rjsc> PMID:17085481
- Hnrnpu (heterogeneous nuclear ribonucleoprotein U): Hnrnpu<em1Frk>/Hnrnpu<+> PMID:37782669
- Hp1bp3 (heterochromatin protein 1, binding protein 3): Hp1bp3<tm1a(EUCOMM)Wtsi>/Hp1bp3<tm1a(EUCOMM)Wtsi> PMID:25662603
- Hsd17b2 (hydroxysteroid (17-beta) dehydrogenase 2): Hsd17b2<tm1Mpo>/Hsd17b2<tm1Mpo> PMID:18048640
- Igf1 (insulin-like growth factor 1): Igf1<tm1.1Dlr>/Igf1<tm1.1Dlr> PMID:10537147; Igf1<tm2.1Nros>/Igf1<tm2.1Nros> PMID:20382057; Igf1<tm2.1Nros>/Igf1<+> PMID:20382057
- Igf1r (insulin-like growth factor I receptor): Igf1r<tm1Arge>/Igf1r<tm1Arge> PMID:8402901; Igf1r<tm1Arge>/Igf1r<tm1Arge> PMID:8806828
- Igf2 (insulin-like growth factor 2): Igf2<tm1Rob>/Igf2<tm1Rob> PMID:8806828; Igf2<tm1Rob>/Igf2<+> PMID:8806828; Igf2<tm1Snha>/Igf2<+> PMID:21148188; 1 more
- Igf2bp1 (insulin-like growth factor 2 mRNA binding protein 1): Igf2bp1<Gt(OST33739)Lex>/Igf2bp1<Gt(OST33739)Lex> PMID:15121863
- Igfbp4 (insulin-like growth factor binding protein 4): Igfbp4<tm1Jep>/Igfbp4<tm1Jep> PMID:16675541
- Ilf3 (interleukin enhancer binding factor 3): Ilf3<tm1Pnk>/Ilf3<tm1Pnk> PMID:15746098
- Intu (inturned planar cell polarity protein): Intu<dtm>/Intu<dtm> PMID:25774014
- Irs1 (insulin receptor substrate 1): Irs1<tm1Jos>/Irs1<tm1Jos> PMID:7526222
- Kdm6a (lysine (K)-specific demethylase 6A): Kdm6a<tm1b(EUCOMM)Jae>/Y PMID:22826230
- Kif1a (kinesin family member 1A): Kif1a<tm1Noh>/Kif1a<tm1Noh> PMID:9548721
- Krt16 (keratin 16): Krt16<tm1(KOMP)Vlcg>/Krt16<tm1(KOMP)Vlcg> PMID:22336941
- Li (lined): Li/Li<+> PMID:9467016
- Lin28a (lin-28 homolog A): Lin28a<tm1Egm>/Lin28a<tm1Egm> PMID:20512147
- Mapk6 (mitogen-activated protein kinase 6): Mapk6<tm1Melo>/Mapk6<+> PMID:19805361
- Minute (minute imprinted gene in the Igf2 region): Minute/Minute<+> PMID:11923202
- Mut1488: Mut1488/Mut1488<+>
- Mut1544: Mut1544/Mut1544<+>
- Mut1556: Mut1556/Mut1556<+>
- Mut1602: Mut1602/Mut1602<+>
- Mut1679: Mut1679/Mut1679<+>
- Mut640: Mut640/Mut640<+>
- Myc (Myc proto-oncogene, bHLH transcription factor): Myc<tm1.1(Nmyc1)Fwa>/Myc<tm1.1(Nmyc1)Fwa> PMID:10837031
- Mycbp2 (MYC binding protein 2, E3 ubiquitin protein ligase): Mycbp2<m274-4Tpo>/Mycbp2<m274-4Tpo> PMID:19391113
- Ncoa6 (nuclear receptor coactivator 6): Ncoa6<tm1Hhs>/Ncoa6<+> PMID:15143190
- Nedd4 (neural precursor cell expressed, developmentally down-regulated 4): Nedd4<Gt(XA209)Byg>/Nedd4<Gt(XA209)Byg> PMID:18812566; Nedd4<Gt(XA209)Byg>/Nedd4<+> PMID:18812566
- Nek7 (NIMA (never in mitosis gene a)-related expressed kinase 7): Nek7<tm1Mot>/Nek7<tm1Mot> PMID:20473324
- Nipal4 (NIPA-like domain containing 4): Nipal4<tm1Akih>/Nipal4<tm1Akih> PMID:29174370
- Nrdc (nardilysin convertase): Nrdc<tm1Eiin>/Nrdc<tm1Eiin> PMID:19935654
- Oga (O-GlcNAcase): Oga<Gt(YTC085)Byg>/Oga<Gt(YTC085)Byg> PMID:22314054
- Olfm1 (olfactomedin 1): Olfm1<tm1.1Lex>/Olfm1<tm1.1Lex> PMID:26107991
- Pappa2 (pappalysin 2): Pappa2<tm1.1Jkcs>/Pappa2<tm1.1Jkcs> PMID:23457539
- Pds5a (PDS5 cohesin associated factor A): Pds5a<Gt(RRM243)Byg>/Pds5a<Gt(RRM243)Byg> PMID:19412548
- Pex7 (peroxisomal biogenesis factor 7): Pex7<tm1Nbra>/Pex7<tm1Nbra> PMID:20060764
- Pgf (placental growth factor): Pgf<tm1Pec>/Pgf<tm1Pec> PMID:17003333
- Pkdcc (protein kinase domain containing, cytoplasmic): Pkdcc<tm1Hssk>/Pkdcc<tm1Hssk> PMID:19097194
- Pkp1 (plakophilin 1): Pkp1<tm2d(KOMP)Wtsi>/Pkp1<tm2d(KOMP)Wtsi> PMID:27033150
- Plagl1 (pleiomorphic adenoma gene-like 1): Plagl1<tm1Jour>/Plagl1<tm1Jour> PMID:17084362; Plagl1<tm1Jour>/Plagl1<+> PMID:17084362; Plagl1<Gt(OST181461)Lex>/Plagl1<+> PMID:20167925; 1 more
- Pnpla1 (patatin-like phospholipase domain containing 1): Pnpla1<tm1a(KOMP)Wtsi>/Pnpla1<tm1a(KOMP)Wtsi> PMID:28369476
- Polb (polymerase (DNA directed), beta): Polb<tm1.1Jbsw>/Polb<tm1.1Jbsw> PMID:22493258
- Pomgnt2 (protein O-linked mannose beta 1,4-N-acetylglucosaminyltransferase 2): Pomgnt2<tm1Kkat>/Pomgnt2<tm1Kkat> PMID:24256719
- Pptc7 (PTC7 protein phosphatase homolog): Pptc7<em1Pagd>/Pptc7<em1Pagd> PMID:31324765; Pptc7<em2Pagd>/Pptc7<em2Pagd> PMID:31324765
- Prmt7 (protein arginine N-methyltransferase 7): Prmt7<tm1.2Rchd>/Prmt7<tm1.2Rchd> PMID:26854227
- Ptp4a2 (protein tyrosine phosphatase 4a2): Ptp4a2<Gt(AQ0673)Wtsi>/Ptp4a2<Gt(AQ0673)Wtsi> PMID:22791713
- Pygo2 (pygopus 2): Pygo2<tm1.2Xdai>/Pygo2<tm1.2Xdai> PMID:17458864
- Rgcc (regulator of cell cycle): Rgcc<tm1(KOMP)Wtsi>/Rgcc<tm1(KOMP)Wtsi> PMID:23695833
- Rps19 (ribosomal protein S19): Rps19<Mhdadsk3>/Rps19<+> PMID:18641651
- Rraga (Ras-related GTP binding A): Rraga<tm1.1Dmsa>/Rraga<tm1.1Dmsa> PMID:23263183
- Runx2 (runt related transcription factor 2): Runx2<tm1Ldq>/Runx2<tm1Ldq> PMID:15007057; Runx2<tm1Ldq>/Runx2<+> PMID:15007057
- Ryr1 (ryanodine receptor 1, skeletal muscle): Ryr1<tm1.1Dhm>/Ryr1<tm1.1Dhm> PMID:18003898
- Sc5d (sterol-C5-desaturase): Sc5d<tm1Fdp>/Sc5d<tm1Fdp> PMID:12812989
- Sec23b (SEC23 homolog B, COPII coat complex component): Sec23b<Gt(AD0407)Wtsi>/Sec23b<Gt(AD0407)Wtsi> PMID:22745161
- Sepsecs (Sep (O-phosphoserine) tRNA:Sec (selenocysteine) tRNA synthase): Sepsecs<tm1.1Usch>/Sepsecs<tm1.1Usch> PMID:34794077
- Shox2 (SHOX homeobox 2): Shox2<tm2(SHOX_a)Ypc>/Shox2<tm2(SHOX_a)Ypc> PMID:21454626
- Slc10a7 (solute carrier family 10 (sodium/bile acid cotransporter family), member 7): Slc10a7<tm1a(EUCOMM)Hmgu>/Slc10a7<tm1a(EUCOMM)Hmgu> PMID:30082715
- Slc34a1 (solute carrier family 34 (sodium phosphate), member 1): Slc34a1<tm1Hten>/Slc34a1<tm1Hten> PMID:9560283; Slc34a1<tm1Hten>/Slc34a1<tm1Hten> PMID:19570882
- Slc52a3 (solute carrier protein family 52, member 3): Slc52a3<tm2a(KOMP)Wtsi>/Slc52a3<tm2a(KOMP)Wtsi> PMID:27272163
- Snrpn (small nuclear ribonucleoprotein N): Snrpn<tm2Cbr>/Snrpn<+> PMID:9590284
- Sox11 (SRY (sex determining region Y)-box 11): Sox11<tm1Weg>/Sox11<tm1Weg> PMID:15254231
- Sprn (shadow of prion protein): Sprn<em1Jvt>/Sprn<em1Jvt> PMID:32317725
- Stpy (stripey): Stpy/Stpy<+> PMID:9467016
- Tcf7l2 (transcription factor 7 like 2, T cell specific, HMG box): Tcf7l2<tm1.1(EGFP/cre)Mrc>/Tcf7l2<tm1.1(EGFP/cre)Mrc> PMID:21383188; Tcf7l2<tm2.2Mrc>/Tcf7l2<tm2.2Mrc> PMID:21383188
- Tex19.1 (testis expressed gene 19.1): Tex19.1<tm1.2Ics>/Tex19.1<tm1.2Ics> PMID:23674551
- Tks (radiation induced tail kinks): Tks/Tks<+>
- Tnni2 (troponin I, skeletal, fast 2): Tnni2<tm1Sgao>/Tnni2<tm1Sgao> PMID:25340332; Tnni2<tm1Sgao>/Tnni2<+> PMID:25340332
- Tsn (translin): Tsn<Gt(OST63223)Lex>/Tsn<Gt(OST63223)Lex> PMID:12944470
- Usf2 (upstream transcription factor 2): Usf2<tm1Msw>/Usf2<tm1Msw> PMID:9520440
- Usp29 (ubiquitin specific peptidase 29): Usp29<tm1Jkim>/Usp29<+> PMID:27327533
- Utf1 (undifferentiated embryonic cell transcription factor 1): Utf1<tm1Okud>/Utf1<tm1Okud> PMID:23874519
- Vamp5 (vesicle-associated membrane protein 5): Vamp5<tm1(KOMP)Vlcg>/Vamp5<tm1(KOMP)Vlcg> PMID:29330887; Vamp5<tm1(KOMP)Vlcg>/Vamp5<+> PMID:29330887
- Wdr48 (WD repeat domain 48): Wdr48<Gt(CSD197)Byg>/Wdr48<+> PMID:24001775
- Xirp2 (xin actin-binding repeat containing 2): Xirp2<tm1Jl>/Xirp2<tm1Jl> PMID:20360251
- Zfp750 (zinc finger protein 750): Zfp750<tm1b(EUCOMM)Wtsi>/Zfp750<tm1b(EUCOMM)Wtsi> PMID:37115925
- Zswim8 (zinc finger SWIM-type containing 8): Zswim8<em1Jtm>/Zswim8<em1Jtm> PMID:37553261
